ribosomal large subunit binding
Homo sapiens, Gene Ontology annotations

Binding to a large ribosomal subunit.

Identifier: GO:0043023
Parent terms: is a ribosome binding
Child terms with annotated genes: mitochondrial large ribosomal subunit binding (11)
Aspect: molecular function
Evidence codes: IBA biological aspect of ancestor; IDA direct assay; IEA electronic annotation; IPI physical interaction; ISS sequence or structural similarity

Genes annotated directly (15):
- CPSF6 (cleavage and polyadenylation specific factor 6): enables, IDA PMID:19864460
- NMD3 (NMD3 ribosome export adaptor): enables, IPI with XPO1, RAN PMID:12724356; IDA PMID:12773398; IEA; IBA
- CPEB2 (cytoplasmic polyadenylation element binding protein 2): enables, ISS
- NPM1 (nucleophosmin 1): enables, IDA PMID:18809582
- RBM3 (RNA binding motif protein 3): enables, IBA
- LTN1 (listerin E3 ubiquitin protein ligase 1): enables, IBA
- GTPBP6 (GTP binding protein 6): enables, IDA PMID:34135319
- ZNF574 (zinc finger protein 574): enables, IDA PMID:40328246
- MTRFR (mitochondrial translation release factor in rescue): enables, IDA PMID:33243891
- NEMF (nuclear export mediator factor): enables, IDA PMID:25578875; IBA
- MTRES1 (mitochondrial transcription rescue factor 1): enables, IDA PMID:33243891
- MRRF (mitochondrial ribosome recycling factor): enables, IBA
- EIF6 (eukaryotic translation initiation factor 6): enables, IBA; IEA
- OLA1 (Obg like ATPase 1): enables, IEA
- DHX33 (DEAH-box helicase 33): enables, IPI with RPL3, RPL26, RPL27, DHX33 PMID:26100019

Further genes annotated to more specific terms (10):
- MTG2 (mitochondrial ribosome associated GTPase 2)
- NSUN4 (NOP2/Sun RNA methyltransferase 4)
- MTERF4 (mitochondrial transcription termination factor 4)
- SMIM26 (small integral membrane protein 26)
- MPV17L2 (MPV17 mitochondrial inner membrane protein like 2)
- GTPBP10 (GTP binding protein 10)
- MALSU1 (mitochondrial assembly of ribosomal large subunit 1)
- NDUFAB1 (NADH:ubiquinone oxidoreductase subunit AB1)
- MIEF1 (mitochondrial elongation factor 1)
- MRM2 (mitochondrial rRNA methyltransferase 2)
